GO term: inositol-3-phosphate synthase activity
Species: Candida albicans SC5314
Database: Gene Ontology annotations
Description: Catalysis of the reaction: D-glucose 6-phosphate = 1D-myo-inositol 3-phosphate. This reaction requires NAD, which dehydrogenates the CHOH group to CO at C-5 of the glucose 6-phosphate, making C-6 into an active methylene, able to condense with the aldehyde at C-1. Finally, the enzyme-bound NADH reconverts C-5 into the CHOH form.
Identifier: GO:0004512
Parent terms: is a intramolecular lyase activity
Aspect: molecular function
Evidence codes: IBA biological aspect of ancestor; IGI genetic interaction; ISS sequence or structural similarity

Genes annotated directly (1):
- INO1 (inositol-3-phosphate synthase): enables, IGI with SGD:S000003689 PMID:1872025; ISS PMID:7975896; IBA
